# juxtaglomerular apparatus development

Organism: Mus musculus
Source: Gene Ontology annotations
Aspect: biological process
Evidence codes: IDA direct assay; IEA electronic annotation; IMP mutant phenotype

The process whose specific outcome is the progression of the juxtaglomerular apparatus over time, from its formation to the mature structure. The juxtaglomerular apparatus is an anatomical structure that lies adjacent to the glomerulus and regulates kidney function.

Genes annotated directly (6):
- Acta2 (actin alpha 2, smooth muscle, aorta): involved in, IEA
- Mir125b-1 (microRNA 125b-1): acts upstream of or within, IDA PMID:21993888
- Mir125b-2 (microRNA 125b-2): acts upstream of or within, IDA PMID:21993888
- Mir330 (microRNA 330): acts upstream of or within, IDA PMID:21993888
- Ren1 (renin 1 structural): involved in, IEA
- Umod (uromodulin): acts upstream of or within, IMP PMID:15522986

Further genes annotated to more specific terms (1):
Pou3f3

Identifier: GO:0072051
Parent terms: is a animal gross anatomical part developmental process; part of kidney development
Child terms with annotated genes: macula densa development (1); metanephric juxtaglomerular apparatus development (1)
